Isodontia harmandi: curated Gene Ontology annotations
Source: UniProt-GOA
Evidence codes: EXP inferred from experiment

extracellular region (cellular component, GO:0005576)
- P0DUU9 (Venom peptide Sh42): located in, EXP PMID:34023397
- P0DUV2 (FMRFamide-like peptide Sh5a): located in, EXP PMID:34023397; located in, EXP PMID:31658776
- P0DUU8 (Venom peptide Sh41): located in, EXP PMID:34023397
